Organism: Homo sapiens
Source: miEAA, miRTarBase mature

microRNAs (27):
hsa-miR-1243, hsa-miR-1247-3p, hsa-miR-1304-3p, hsa-miR-1306-5p, hsa-miR-1307-3p, hsa-miR-142-5p, hsa-miR-2276-3p, hsa-miR-302c-5p, hsa-miR-3143, hsa-miR-32-3p, hsa-miR-340-5p, hsa-miR-3654, hsa-miR-4284, hsa-miR-4638-5p, hsa-miR-4797-5p, hsa-miR-4803, hsa-miR-5093, hsa-miR-555, hsa-miR-5590-3p, hsa-miR-583, hsa-miR-651-3p, hsa-miR-652-3p, hsa-miR-6722-5p, hsa-miR-6741-3p, hsa-miR-6861-5p,
hsa-miR-6890-3p, hsa-miR-875-3p

microRNA set: MRPL36
